# meiotic centromeric cohesion protection in anaphase I

Organism: Candida parapsilosis CDC317
Source: Gene Ontology annotations
Aspect: biological process
Evidence codes: IEA electronic annotation

The process in which the association between sister chromatids of a replicated chromosome centromeric region is maintained during homologous chromosome segregation at meiotic anaphase I after cohesin is cleaved by separase along the arm regions.

Genes annotated directly: acts upstream of or within, IEA (5):
- BUB1 (protein kinase)
- CDC5 (polo kinase)
- MPS1 (serine/threonine/tyrosine protein kinase)
- PPH21 (phosphoprotein phosphatase 2A catalytic subunit)
- TPD3 (protein phosphatase 2A structural subunit)

Identifier: GO:1990813
Synonyms: anaphase cohesion protection; protection of centromeric cohesion during meiotic anaphase I
Parent terms: is a maintenance of meiotic sister chromatid cohesion, centromeric; is a meiotic cell cycle process; part of homologous chromosome segregation
